# L-lactate dehydrogenase activity (GO:0004459)

Organism: Rattus norvegicus
Source: miEAA, GO Annotations indirect mature

microRNAs (1):
rno-miR-378a-3p
